regulation of cAMP/PKA signal transduction
Sus scrofa, Gene Ontology annotations

Any process that modulates the frequency, rate or extent of cAMP/PKA signal transduction.

Identifier: GO:0141161
Synonyms: regulation of cAMP/PKA signaling
Parent terms: is a regulation of intracellular signal transduction
Regulates: regulates cAMP/PKA signal transduction
Child terms with annotated genes: negative regulation of cAMP/PKA signal transduction (19); positive regulation of cAMP/PKA signal transduction (10)
Aspect: biological process
Evidence codes: IEA electronic annotation

Genes annotated directly (1):
- LRRK2 (leucine rich repeat kinase 2): involved in, IEA

Further genes annotated to more specific terms (29):
- ADCYAP1 (adenylate cyclase activating polypeptide 1)
- ADIPOQ (adiponectin, C1Q and collagen domain containing)
- CALCR (calcitonin receptor)
- MC1R (melanocortin 1 receptor)
- MIF (macrophage migration inhibitory factor)
- MYOM1 (myomesin 1)
- NPS (neuropeptide S)
- NPSR1 (neuropeptide S receptor 1)
- PDE10A (phosphodiesterase 10A)
- PDE11A (phosphodiesterase 11A)
- PDE1A (phosphodiesterase 1A)
- PDE3A (phosphodiesterase 3A)
- PDE3B (phosphodiesterase 3B)
- PDE4A (phosphodiesterase 4A)
- PDE4B (phosphodiesterase 4B)
- PDE6A (phosphodiesterase 6A)
- PDE6B (phosphodiesterase 6B)
- PDE6C (phosphodiesterase 6C)
- PDE7A (phosphodiesterase 7A)
- PDE7B (phosphodiesterase 7B)
- PDE8B (phosphodiesterase 8B)
- PDE9A (phosphodiesterase 9A)
- PJA2 (praja ring finger ubiquitin ligase 2)
- PRKAR1A (protein kinase cAMP-dependent type I regulatory subunit alpha)
- PRKAR1B (protein kinase cAMP-dependent type I regulatory subunit beta)
- PRKAR2A (protein kinase cAMP-dependent type II regulatory subunit alpha)
- PRKAR2B (protein kinase cAMP-dependent type II regulatory subunit beta)
- RAB13 (RAB13, member RAS oncogene family)
- RAMP3 (receptor activity modifying protein 3)
